ZNF143 (zinc finger protein 143)
Homo sapiens, ChEA3, ARCHS4 co-expression library

Content: the 300 genes whose expression follows the factor's most closely across public RNA-seq samples

Co-expressed genes (300):
KRTAP2-5P, RAB2A, KRTAP21-3, ZC3H7B, CCL20, IGHV3-25, CCNB3, MMP20, RELCH, PRKCSH, NFE2L1, SPATA22, TAOK2, BTBD2, ATN1, GNB1, CDC42BPB, RNF34, GANAB, GPN3, CAPNS1, MINK1, TMEM259, SPO11, MGAT4B,
ZNF512B, SMC1B, ATG14, AKT1, OSER1, INPPL1, MPTX1, PSMA3, PRRC2A, OTUD1, INTS1, CENPB, PTPA, OSTC, CLSTN1, THOC2, ARF3, SYCP1, NUCB1, SNRNP70, SPDYA, APP, TBC1D9B, GRINA, FABP5P13,
CCDC73, PRKACA, KIF1C, ESCO2, MTA1, SCRIB, HNRNPUL1, EIF4E, MEGF8, THAP1, PPP1R2, DYNLL2, AK6, PIP5K1C, CIC, TRAF7, MRPL47, NACC1, NDST1, CNBP, MAZ, PLXNB2, ILF2, ZNF358, ATXN7L3,
SMC3, CACUL1, MLLT1, DCAF13, TRMT10C, SRP9, DAB2IP, BZW1, SCAF1, GIPC1, REPIN1, DNM2, NAE1, ZNF222, LSM12, EEF1E1, ANAPC2, HNRNPUL2, MAJIN, WDR75, ZCWPW1, CALM3, NFYB, INF2, CD151,
TLE5, CDC123, DVL1, SELENON, TNRC18, PRPF19, PRRC2B, U2AF2, BCL2L2, TEX30, SBF1, SF3A3, EIF1B, TBPL1, ADD1, ZMIZ2, MRPL39, TRA2A, ATP1A1, NELFB, MYO1C, UBE2N, BLTP2, LENG8, IQCB1,
NCOR2, P4HB, GSK3A, THOC1, PSMB5, SDHAF3, DNAJC5, BAG6, EIF2S1, GTF2A2, CEP170B, VRK1, CNOT12, LSM14B, NOP58, MTSS2, GNAI3, EXOSC3, COPS8, PFKL, RNF216P1, CIZ1, LZTS2, ZDHHC8, UBE2D3,
HBP1, RAI1, SKI, H2AZ1, HNRNPUL2-BSCL2, YWHAG, SUMO1, HNRNPL, MAPK8IP3, SYMPK, NEURL4, TOM1L2, NVL, PCID2, TNPO2, ERGIC1, HDGF, ZBTB4, PPP1R9B, PTGES3P4, TXNL1, BCCIP, CLUH, ERF, GNA11,
RAN, ANAPC10, DAG1, PRPF40A, CHMP4B, GPBP1, PRR12, FBXL19, HDLBP, SGSM2, SRRM2, PACS2, ACTN4, YTHDF2, FAM168B, RSL24D1, LAMP1, STRN4, SRP19, ARHGAP35, ATP2A2, ZNF622, STK31, IRAK1, PCNX3,
TXLNG, WIZ, MXD4, SPTAN1, CLCN7, SREBF2, UBTF, PKD1, RRBP1, CAPN1, DNAJA1, VN1R7P, HNRNPA1P8, PIEZO1, RAB11FIP3, MORF4L1, ZNF770, BCL10, ADAM15, MAD2L1, SH3GLB2, RAD51AP2, MOGS, ADCY6, PSMA4,
PPP1R12C, CARM1, DLST, AP1S1, LRP5, PSMA2, SDF4, CHD3, TIMP2, LAMB2, SAP18, PKD1P1, KDM5C, VBP1, EEF2, LTBP3, USP5, GDF9, SORBS3, ABR, CRTAP, THRAP3, DNTTIP2, TSPAN9, ACADVL,
PSMD14, PPP6R1, MEIKIN, SLC12A4, ANKRD52, TAF9, RAB1B, SNRPE, GPR107, PI4KA, TNFAIP8, PSMA6, ARHGDIA, HSPE1-MOB4, PLCG1, NOMO2, RSPRY1, RPA2, H1-1, COMMD10, NOP9, FKBP10, SINHCAF, CALCP, ARFGAP1,
CLPTM1, CSNK1A1, PHAX, SLC25A23, PSMA5, EIF4G1, SLC4A2, ABL1, MAP4, DNAJB2, CDK7, SLC38A10, PDCL3, GNB2, PTPRF, BZW1P2, ZNF768, ATG5, PKN1, UBE2V2, ACAP3, EPN1, KIFC2, SEPTIN9, SBNO1
